Organism: Caenorhabditis elegans
Source: WormEnrichr library Phenotypes WormBase 2018
Set type: genes associated with a phenotype

Genes (95):
unc-95 ckr-1 capg-1 Y55D5A.1 hst-6 sur-2 hst-2 Y106G6A.4 cwn-1 pry-1 T24D1.3 lin-59 T08B2.12 pde-6 H28G03.5 unc-40 delm-2 klu-2 mdt-18 F47G4.14 Y56A3A.2 pqn-20 rpl-17 F34H10.1 Y34D9A.3
B0041.5 rnp-6 egl-15 cpn-1 C17F3.1 T28A8.3 dhs-9 ham-3 Y106G6H.8 lbp-5 vem-1 mdt-21 let-355 dex-1 grl-22 pst-1 asd-2 trpp-8 strd-1 F47B3.1 unc-13 unc-101 unc-73 D2007.2 epg-8
C08E8.7 W03D8.8 cfz-2 dsbn-1 slc-25A42 set-25 ina-1 F47B3.6 fbxb-93 Y37H9A.1 ceh-13 dig-1 cdh-4 C48E7.7 B0041.8 T04C9.2 syx-16 smd-1 let-526 unc-71 hmg-3 nas-5 F26E4.5 ceh-99 T15D6.9
hse-5 ZC581.9 spon-1 Y105E8B.10 Y105E8B.9 ced-1 zig-4 K08C9.7 zfr-1 lem-3 eak-6 lpd-3 Y18D10A.21 rga-8 W03A5.1 F26B1.8 sdn-1 wwp-1 vab-1 cup-2

Set: axon midline crossing variant WBPhenotype:0001761
